Organism: Homo sapiens
Source: Harmonizome dataset DrugBank Drug Targets
Set type: drug
Association: protein-drug associations by manual literature curation
Measurement: association by literature curation

Genes (8):
ATP1A1, CYP1A1, SLC22A8, SLCO1A2, SLCO1B1, SLCO1B3, SLCO1C1, SLCO4C1

Gene set: Ouabain
Link: http://www.drugbank.ca/drugs/DB01092
